Disease: brain small vessel disease 3
Species: Danio rerio
Database: Alliance of Genome Resources disease annotations
Description: A brain small vessel disease characterized by impaired basement membrane morphology resulting in increased fragility of cerebral blood vessels and an increased risk of intracranial bleeds of variable severity that has material basis in homozygous or compound heterozygous mutation in the COLGALT1 gene on chromosome 19p13.11.
Identifier: DOID:0112315
Synonyms: BSVD3; COLGALT1-RELATED CONDITION
Parent terms: is a autosomal recessive disease; is a brain small vessel disease
Evidence codes: IEA electronic annotation

Associated genes (2):
- colgalt1a (collagen beta(1-O)galactosyltransferase 1a): implicated via orthology, IEA based on COLGALT1 (Hsa)
- colgalt1b (collagen beta(1-O)galactosyltransferase 1b): implicated via orthology, IEA based on COLGALT1 (Hsa)
